Organism: Homo sapiens
Source: Rat Genome Database disease ontology annotations
Evidence codes: EXP inferred from experiment; IAGP association of genotype and phenotype

Genes annotated directly (1):
- MSX1 (msh homeobox 1): EXP from CTD; IAGP from OMIM; IAGP from ClinVar PMID:10742093; 8 more

Disease: tooth and nail syndrome
A syndrome that affects the teeth, nails, hair, and/or skin. It is characterized by absence (hypodontia) and/or malformation of certain primary (deciduous) and secondary (permanent) teeth occurring in association with improper development of the nails, particularly the toenails.
Identifier: DOID:6678
Synonyms: dysplasia of nails with hypodontia; ECTD3; ECTODERMAL DYSPLASIA 3, TOOTH/NAIL TYPE; ECTODERMAL DYSPLASIA 3, WITKOP TYPE; hypoplastic enamel-onycholysis-hypohidrosis syndrome; nail dysplasia with hypodontia
Parent terms: is a anodontia; is a syndrome; is a Malformed Nails
